# developmental and epileptic encephalopathy 34

Organism: Homo sapiens
Source: Alliance of Genome Resources disease annotations
Evidence codes: IAGP association of genotype and phenotype

A developmental and epileptic encephalopathy characterized by infantile onset of refractory migrating focal seizures, developmental regression and severe global impairment that has material basis in homozygous or compound heterozygous mutation in the SLC12A5 gene on chromosome 20q12.

Associated genes (1):
- SLC12A5 (solute carrier family 12 member 5): implicated, IAGP

Identifier: DOID:0080460
Synonyms: DEE34; early infantile epileptic encephalopathy 34; EIEE34
Parent terms: is a early infantile epileptic encephalopathy; is a autosomal recessive disease; is a developmental and epileptic encephalopathy
